Gene list: TG(18:2(9Z,12Z)/18:2(9Z,12Z)/20:0)[iso3]
Species: Homo sapiens
Database: Harmonizome dataset HMDB Metabolites of Enzymes
Link: http://www.hmdb.ca/metabolites/HMDB05472
Set type: metabolite
Association: protein-metabolite associations by manual literature curation
Measurement: association by literature curation

Genes (30):
APOC2, CEL, CES1, CPT1A, CPT1B, CPT2, DGAT1, DGAT2, GPAT3, LIPA, LIPC, LIPE, LIPF, LIPG, LPL, MGLL, MOGAT1, MOGAT2, MOGAT3, MTTP, P4HB, PLB1, PLIN4, PNLIP, PNLIPRP1,
PNLIPRP2, PNLIPRP3, PNPLA2, PNPLA3, PNPLA4
